Organism: Homo sapiens
Source: Orphanet rare diseases and associated genes

Associated genes (4):
- ERCC2 (ERCC excision repair 2, TFIIH core complex helicase subunit): disease-causing germline mutation(s), PMID:20301571
- ERCC3 (ERCC excision repair 3, TFIIH core complex helicase subunit): disease-causing germline mutation(s), PMID:20301571
- ERCC4 (ERCC excision repair 4, endonuclease catalytic subunit): disease-causing germline mutation(s), PMID:20301571
- ERCC5 (ERCC excision repair 5, endonuclease): disease-causing germline mutation(s), PMID:20301571

Disease: Xeroderma pigmentosum-Cockayne syndrome complex
Xeroderma pigmentosum/Cockayne syndrome complex (XP/CS complex) is characterized by the cutaneous features of xeroderma pigmentosum (XP) together with the systemic and neurological features of Cockayne syndrome (CS).
Identifier: ORPHA:220295
Parent terms: is a Secondary ectropion; is a Rare disorder with entropion; is a Rare developmental defect with skin/mucosae involvement; is a Progeroid syndrome; is a Rare syndromic genetic deafness; is a Premature aging; is a Genetic photodermatosis; is a Autosomal recessive cerebellar ataxia due to a DNA repair defect; is a Rare syndromic intellectual disability without multiple congenital anomalies/dysmorphic syndrome; is a Rare genetic disorder with entropion; is a Rare disorder with progressive generalized retinal disorder as a major feature; is a Polymalformative genetic syndrome with increased risk of developing cancer; is a Genetic progeroid syndrome; is a Rare photodermatosis
